cfa-miR-19a
Canis lupus familiaris, miRDB v6.0

Method: targets predicted by MirTarget, scored from 50 to 100; a score above 80 is most likely real

Predicted targets, score 80 to 90 (135):
FCRLA, TTC9, GPATCH2, ARFGEF3, SUZ12, VPS39, CREBRF, AMMECR1L, RCAN3, TRAK2, GJA1, RBM46, GJA10, ELL2, SYN1, UBL3, GRIN2A, ALG2, ANGPTL1, CLDND1, DENND6A, MED26, CNOT6L, ZNF827, ANKIB1,
USP32, WNK1, NDRG4, ZNF445, ANXA7, ATXN1L, CA8, SBF2, KCNS2, SYT11, BACE1, ZNF367, TMEM106B, CHP1, DMXL2, ARMC8, SRSF6, VPS4B, IGF2R, ARRDC3, SLC26A7, CDS1, CSPP1, NDFIP2, OTUD7B,
TENT5A, LOC119863909, FAM76B, KBTBD8, PNRC1, INO80D, MBD6, HSPBAP1, ROGDI, ITGAM, SECISBP2L, ABCA1, TPCN1, PDE4A, STK26, ROBO2, ACSL4, C2CD5, MBNL2, RHEBL1, PIGK, RNF14, ZNHIT6, UBE2A, F3,
MAPK6, RAP2C, BNIP2, HNRNPUL2, HSD11B1L, ATOH7, TMEM52B, PAK6, DIPK1A, ARPP19, TNKS, FOXP1, ADPRHL1, CHL1, LOC487476, TIA1, DCUN1D5, RICTOR, RALGPS1, SAMD4A, EMX2, CD36, CNOT7, PIK3CA, HIPK3,
ZBTB18, GSC, ASAP2, USP12, MAPK8, CCND2, ZMYND12, LOC100685822, PPTC7, RBMS1, MPPED2, LOC119863934, ST8SIA4, LOC478801, BTF3L4, ZFAND5, GRPR, HCFC2, ADAMTS20, KIAA1191, NAPB, NUP107, UBE2D2, USP33, NPAS2,
ZNF831, RIN2, LOC111089960, ZBTB39, SDC1, FLNC, SPIRE1, HBP1, ARFGEF1, TM6SF1

Predicted targets, score 90 to 100 (99):
TAOK1 TGM3 NRBP1 ZNF518A ZNF404 DNAJB1 CCNT2 RNF111 C10H2orf42 PI15 PLPP1 FBXO32 SLC6A11 WSCD1 ZMYND11 LONRF1 INO80 MPHOSPH9 TMEM65 CNOT6 CHIC1 MRTFB KHDC4 BRWD3 PTPRD
ITGB8 CAST PMEPA1 MYCL DDHD2 SLC35F1 KIF3A ELMOD2 STK35 SLC9A6 CLIP4 KPNA6 ATL2 AFTPH TOR1B BAG5 SHCBP1 GRK6 LRIG3 ATXN1 PLAA PDE5A YIPF6 TSC1 DNAI1
CLOCK PPP1R12A PLXNA4 LRRC18 KLF10 ZDHHC7 CCDC88A ARHGAP12 SMARCA2 SLC31A2 CCT6B NAALADL2 DRC11 RAPGEF2 C34H3orf70 FMR1 ELOVL5 TSHZ3 IGFBP3 WASF3 CACNA1C KLHL11 LOC487175 TGIF1 PDLIM4
ACBD5 HHIP DDX3X SGK1 LONRF3 EXOC6B RBFOX1 PHTF2 PRUNE2 SLC2A13 ESR1 CNOT4 TXLNA ZBTB14 USP8 SPTY2D1 ADIPOR2 SIN3B ATG14 ARRDC4 HIC1 SNX17 GINS3 PRICKLE2

Transcript models since retired from RefSeq, score 80 or more (444):
XM_003431985, XM_003432525, XM_003433561, XM_003435479, XM_003639538, XM_003640029, XM_003640232, XM_005615452, XM_005615522, XM_005615683, XM_005615833, XM_005615904, XM_005615905, XM_005616477, XM_005616479, XM_005616962, XM_005616963, XM_005616979, XM_005616980, XM_005616993, XM_005616994, XM_005616998, XM_005616999, XM_005617139, XM_005617256,
XM_005617319, XM_005617386, XM_005617388, XM_005617389, XM_005617835, XM_005618281, XM_005619829, XM_005619879, XM_005620196, XM_005620447, XM_005620448, XM_005621010, XM_005621318, XM_005621557, XM_005621573, XM_005621856, XM_005621857, XM_005621858, XM_005621916, XM_005622079, XM_005622377, XM_005622378, XM_005622444, XM_005622630, XM_005622970,
XM_005623479, XM_005623718, XM_005623743, XM_005624835, XM_005625176, XM_005625561, XM_005625596, XM_005626005, XM_005626192, XM_005626285, XM_005626374, XM_005626376, XM_005626377, XM_005626519, XM_005626520, XM_005626521, XM_005626522, XM_005626523, XM_005626722, XM_005626723, XM_005626724, XM_005626725, XM_005626726, XM_005626727, XM_005626728,
XM_005627910, XM_005627911, XM_005627912, XM_005628505, XM_005628506, XM_005628562, XM_005628606, XM_005628852, XM_005628853, XM_005628884, XM_005628887, XM_005628956, XM_005628957, XM_005628959, XM_005628960, XM_005629040, XM_005629042, XM_005629338, XM_005629385, XM_005629387, XM_005629569, XM_005629570, XM_005629571, XM_005629572, XM_005629604,
XM_005630146, XM_005630415, XM_005630655, XM_005630656, XM_005630887, XM_005630888, XM_005630889, XM_005630890, XM_005630891, XM_005630892, XM_005630893, XM_005630995, XM_005630996, XM_005631175, XM_005631190, XM_005631761, XM_005631776, XM_005632037, XM_005632038, XM_005632039, XM_005632256, XM_005632260, XM_005632736, XM_005632952, XM_005633267,
XM_005633300, XM_005633368, XM_005633766, XM_005633847, XM_005634723, XM_005634725, XM_005634726, XM_005635182, XM_005635210, XM_005635211, XM_005637356, XM_005637371, XM_005638057, XM_005638236, XM_005638460, XM_005638462, XM_005638463, XM_005638464, XM_005638465, XM_005638474, XM_005638494, XM_005638758, XM_005638944, XM_005639043, XM_005639044,
XM_005639045, XM_005639046, XM_005639159, XM_005639910, XM_005639911, XM_005639934, XM_005639937, XM_005639938, XM_005640234, XM_005640238, XM_005640239, XM_005640281, XM_005640282, XM_005640284, XM_005640334, XM_005640336, XM_005640337, XM_005640370, XM_005640371, XM_005640572, XM_005640731, XM_005641191, XM_005641432, XM_005641620, XM_005641621,
XM_005641817, XM_005641994, XM_005642062, XM_014106389, XM_014106390, XM_014106394, XM_014106396, XM_014106401, XM_014106405, XM_014106606, XM_014106943, XM_014107132, XM_014107133, XM_014107134, XM_014107279, XM_014107280, XM_014107281, XM_014107282, XM_014107411, XM_014107721, XM_014107724, XM_014107725, XM_014107730, XM_014107731, XM_014107732,
XM_014107734, XM_014107738, XM_014107909, XM_014107910, XM_014107911, XM_014108032, XM_014108043, XM_014108292, XM_014108297, XM_014108298, XM_014108301, XM_014108325, XM_014108326, XM_014108327, XM_014108328, XM_014108329, XM_014108330, XM_014108331, XM_014108332, XM_014108333, XM_014108334, XM_014108335, XM_014108339, XM_014108340, XM_014108342,
XM_014108345, XM_014108419, XM_014108525, XM_014108899, XM_014109092, XM_014109175, XM_014109177, XM_014109213, XM_014109215, XM_014109217, XM_014109324, XM_014109378, XM_014109543, XM_014109555, XM_014109733, XM_014109734, XM_014109735, XM_014109736, XM_014109816, XM_014109885, XM_014109892, XM_014109895, XM_014109957, XM_014109958, XM_014110129,
XM_014110227, XM_014110563, XM_014110564, XM_014110566, XM_014110567, XM_014110776, XM_014110822, XM_014110850, XM_014110904, XM_014111020, XM_014111489, XM_014111561, XM_014111710, XM_014111758, XM_014112023, XM_014112372, XM_014112373, XM_014112374, XM_014112375, XM_014112376, XM_014112377, XM_014112917, XM_014112918, XM_014112919, XM_014113124,
XM_014113126, XM_014113128, XM_014113242, XM_014113449, XM_014113686, XM_014114137, XM_014114223, XM_014114359, XM_014114456, XM_014114543, XM_014114609, XM_014114610, XM_014114611, XM_014114634, XM_014114635, XM_014114638, XM_014114843, XM_014115029, XM_014115142, XM_014115536, XM_014115545, XM_014115679, XM_014116140, XM_014116166, XM_014116240,
XM_014116241, XM_014116869, XM_014116967, XM_014116968, XM_014116969, XM_014117464, XM_014117535, XM_014117559, XM_014117575, XM_014117591, XM_014117651, XM_014117752, XM_014117753, XM_014117754, XM_014117755, XM_014117756, XM_014117757, XM_014117927, XM_014118122, XM_014118595, XM_014118670, XM_014118809, XM_014118810, XM_014118812, XM_014118936,
XM_014118980, XM_014119017, XM_014119018, XM_014119019, XM_014119169, XM_014119332, XM_014119334, XM_014119335, XM_014119393, XM_014119394, XM_014119395, XM_014119396, XM_014119397, XM_014119400, XM_014119428, XM_014119429, XM_014119430, XM_014119431, XM_014119448, XM_014119450, XM_014119502, XM_014119521, XM_014119571, XM_014119950, XM_014120099,
XM_014120346, XM_014121103, XM_014121360, XM_014121361, XM_014121362, XM_014121364, XM_014121365, XM_014121366, XM_014121378, XM_014121535, XM_014121543, XM_014121606, XM_014121672, XM_014121673, XM_014121674, XM_014121675, XM_014121703, XM_014121707, XM_014121712, XM_014121715, XM_014121721, XM_014121784, XM_014121951, XM_014121952, XM_014121953,
XM_014121954, XM_014121955, XM_014121956, XM_014122014, XM_014122028, XM_014122293, XM_014122336, XM_014122337, XM_014122338, XM_014122339, XM_014122340, XM_014122341, XM_014122426, XM_014122545, XM_014122546, XM_014122547, XM_014122548, XM_014122549, XM_014122550, XM_014122551, XM_014122552, XM_014122553, XM_014122554, XM_014122592, XM_014122642,
XM_014122643, XM_014122653, XM_014122827, XM_531667, XM_533013, XM_534280, XM_534554, XM_535028, XM_535319, XM_535498, XM_535503, XM_535606, XM_536035, XM_536310, XM_536364, XM_537472, XM_537589, XM_537623, XM_538149, XM_538266, XM_538509, XM_539696, XM_544601, XM_545808, XM_547259,
XM_547497, XM_549004, XM_843434, XM_843591, XM_844427, XM_844506, XM_844793, XM_844926, XM_846157, XM_848686, XM_849396, XM_850255, XM_850902, XM_854614, XM_857973, XM_859342, XM_859395, XM_861842, XM_863433
